Compound: LUSUTROMBOPAG
Species: Homo sapiens
Database: DGIdb

Targets (6):
- F2 (coagulation factor II, thrombin): FDA, PharmGKB
- F5 (coagulation factor V): FDA, PharmGKB
- MPL (MPL proto-oncogene, thrombopoietin receptor): agonist; ChEMBL, GuideToPharmacology, TTD
- PROC (protein C, inactivator of coagulation factors Va and VIIIa): FDA, PharmGKB
- PROS1 (protein S): FDA, PharmGKB
- SERPINC1 (serpin family C member 1): FDA, PharmGKB
